GO term: trans-synaptic signaling by trans-synaptic complex
Species: Sus scrofa
Database: Gene Ontology annotations
Description: Cell-cell signaling between presynapse and postsynapse mediated by a trans-synaptic protein complex.
Identifier: GO:0099545
Parent terms: is a trans-synaptic signaling
Child terms with annotated genes: retrograde trans-synaptic signaling by trans-synaptic protein complex (2); trans-synaptic signaling by trans-synaptic complex, modulating synaptic transmission (3)
Aspect: biological process
Evidence codes: IEA electronic annotation

Genes annotated directly (3):
- IL1RAPL1 (interleukin 1 receptor accessory protein like 1): involved in, IEA
- IL1RAP (interleukin 1 receptor accessory protein): involved in, IEA
- PTPRD (protein tyrosine phosphatase receptor type D): involved in, IEA

Further genes annotated to more specific terms (5):
CADM1, CBLN2, GRID1, NRXN3, TENM2
